Organism: Homo sapiens
Source: Enrichr library Rare Diseases GeneRIF ARCHS4 Predictions
Set type: genes associated with a disease
Resource: https://www.ncbi.nlm.nih.gov/gene/about-generif

Genes (200):
ABCD1, ACP2, ACP5, ADAP2, AMPD3, ANO6, ANXA11, ANXA5, ANXA7, APLP2, ARFGEF2, ARHGAP18, ARHGAP31, ARPC4, ASAH1, ATP13A3, ATP6V0D1, ATP6V0E1, B4GALT1, BCAP31, BCL3, C1QA, C1QC, C2, C3AR1,
CAPG, CAST, CCL2, CCR5, CCRL2, CD14, CD163, CD59, CD63, CD68, CD9, CEBPB, CERS2, CHMP4B, CLDN23, CMKLR1, CORO1B, CREG1, CSF1R, CTSA, CTSB, CTSD, CTSH, CTSL, CTSZ,
CXCL16, CYFIP1, CYP27A1, DAB2, DRAM1, EHD1, EHD4, EMILIN2, ENG, F11R, FCER1G, FCGRT, FLVCR2, FNDC3B, FNIP2, FOLR2, FPR3, FTH1, FTL, FUCA1, FUCA2, GAA, GBA1, GCH1, GLMP,
GM2A, GNS, GPR137B, GPR84, GRINA, GRN, GSTO1, HEXA, HEXB, HMOX1, HNMT, HS1BP3, HTATIP2, ICAM1, IER3, IFI30, IFNGR2, IL13RA1, IL1RN, IRAK2, KCNJ5-AS1, KCNK13, KMO, LACC1, LACTB,
LAMP1, LAMP2, LGMN, LHFPL2, LILRB4, LILRB5, MAFB, MAN2B1, MAPK13, MAPKAPK2, METRNL, MFSD1, MGAT1, MMP19, MMP9, MOB3C, MSC, MVP, MYL12B, NAGLU, NECTIN2, NEU1, NEURL3, NFE2L2, NINJ1,
NOMO2, NPC1, NPC2, NPL, NR1H3, NUCB1, OSGIN1, P2RX4, P2RY6, P4HB, PI4K2A, PILRA, PKD2L1, PLA2G7, PLAUR, PLD3, PLEKHO2, PLXND1, PSAP, PTPN1, PXDC1, RAB20, RAB5C, RAB7B, RBM47,
RHOC, RNASE1, RNF19B, RP11-295K3.1, RRBP1, S100A11, SCAMP2, SCPEP1, SDC4, SIGLEC1, SLC15A3, SLC2A6, SLC36A1, SLC39A7, SLC43A2, SLC49A3, SLC7A7, SMPDL3A, SNX9, SPHK1, SPR, SPSB1, SQOR, SQSTM1, SRC,
SRXN1, STAB1, SUSD6, TGOLN2, TICAM1, TJP2, TMBIM1, TMBIM6, TMEM127, TMEM176B, TMEM51, TNIP1, TNS3, TOM1, TPD52L2, TPP1, TREM2, TRIP10, UAP1L1, UNC93B1, USP12, VAC14, VAMP3, VSIG4, ZC3H12A

Gene list: Sialidosis type I
